Glioblastoma signaling
Homo sapiens, Harmonizome dataset WikiPathways Pathways 2024

Link: https://www.wikipathways.org/pathways/WP2261.html
Set type: pathway
Association: protein-pathway associations from curated pathways
Measurement: association by literature curation

Genes (82):
BRAF, PIK3CG, IRS1, PIK3C2B, MAPK1, CDKN2A, PRKCZ, MAP2K3, MDM4, CDK6, SRC, TP53, ERBB2, PRKCH, GRB2, PRKCB, PRKCA, MAP2K6, CDK4, PDGFRB, PDPK1, PRKCD, TSC1, PIK3CA, EP300,
FOXO1, EGFR, GAB1, ATM, MAPK3, SPRY2, CDKN2C, MAP2K1, MAP2K2, MAP2K7, PLCG2, CBL, MSH6, TSC2, CDKN1A, PIK3C2G, NF1, CCND2, PIK3R1, NRAS, RB1, AKT3, AKT1, CDKN1B, PRKCI,
CDK2, CCNE1, PIK3CB, PDGFRA, FGFR2, PRKCG, ERBB3, ARAF, RAF1, BRCA1, AKT2, CDKN2B, MAP2K4, PIK3CD, PRKCQ, MDM2, PTEN, PLCG1, KRAS, E2F1, HRAS, FOXO4, MAP2K5, FGFR1, ERRFI1,
PIK3R2, MET, IGF1R, FOXO3, BRCA2, PIK3C2A, CCND1
